PRKDC (Homo sapiens): relations recorded in MSigDB transcription factor motif sets

PRKDC has its expression controlled by E2F1; E2F4; NRF1; RB1; TFDP1; TFDP2.